Organism: Rattus norvegicus
Source: miEAA, miRBase Seed family mature

microRNAs (1):
- rno-miR-2985

microRNA set: GUUAUAG
